Transcription factor: NR2E3 (nuclear receptor subfamily 2 group E member 3)
Species: Homo sapiens
Database: ChEA3 tissue library, lymphatic
Content: genes co-expressed with the factor in samples of this tissue

Co-expressed genes (300):
RP3-511B24.5, RP11-402G3.5, SMIM2, TSSK1B, SMURF2P1, CATSPERZ, TRPC5OS, RP11-111F5.5, CTD-2313N18.7, AC005779.2, H2BC1, AC009120.3, CTD-2547E10.6, GS1-259H13.13, RP11-128B16.5, AC007875.2, VPS11, PPP1R2B, CXorf51B, ATE1OSP, RP11-123K3.4, SUGT1P1, CTD-2666L21.1, RP11-407P15.1, ESRRAP2,
TRGV1, FIGNL2, BMS1P7, MRPL35P3, RP11-402G3.3, ZBTB45P1, HSFY2, RNASE11, PPP1R2, HCG22, CD99P1, TUBA3C, RP11-505K9.4, RP11-574E24.3, DEFB109B, NBPF1, ENPP7P1, ANKRD18CP, RP1-302G2.5, CSPG4P11, RNY4P13, ZNF518A, C16orf82, RP5-937E21.8, ALG1L2,
RPL23AP53, RP11-392E22.5, RP11-141C7.2, RP11-795F19.5, RP11-382B18.5, BMS1P4, NUPR2, PGBD4P3, HCG27, MIPEPP3, FAM238A, DEFB109D, AC096579.13, RP3-465N24.5, RP11-84A14.6, CCDC179, GS1-600G8.4, PFN1P4, ALX3, GPR79P, GNRHR, STRIP1, CST13P, HMGB3P20, RP11-303G3.6,
RP11-1223D19.1, AC016582.2, PARGP1, BMS1P3, CDIPTOSP, RP11-369J21.13, RFX4, ARMH4, RP11-343C2.9, RASA4DP, MRPS31P4, PDZK1P1, RP11-343C2.7, CASP8AP2, RP13-33H18.1, AC004381.8, CCDC150P1, RP1-172N19.1, RP11-23J9.6, FUT4, AC068279.3, RP11-475I24.9, POLDIP2, RP11-206L10.8, OR7E47P,
LA16C-306E5.2, SPNS1, XX-FW81066F1.2, TRIM26BP, PFN1P3, CSPG4P5, WEE2, RP11-885B4.2, ADAM7, RP11-453E17.3, CEP164P1, BBOF1, AC010547.9, DCP1A, ANKRD20A5P, WASHC2FP, WASHC2EP, RP11-27I1.4, ZNF705EP, RP11-756A22.7, NOL12, TPTE, RPS21P4, CFAP99, POM121L9P,
AF011889.5, AC092835.2, PPP1R2P1, CCDC196, E2F4, GLUD1P2, ABHD16A, RPL23AP87, RP11-249L12.1, LRRC7, ZFP90, TDH, BMS1P2, RP4-614O4.11, TTC36, PSPC1P1, SCAMP1, RP11-763B22.3, AC093642.5, GCSHP3, SRP54-AS1, RIOX1, RP11-6L6.2, RP11-6B6.3, INHCAP,
XXBAC-BPG32J3.20, CTB-161M19.2, SERGEF, OR5BK1P, ULK4P2, RP11-262H14.11, AC213203.1, ERICH6, UBE2Q2P1, CCDC180, MDP1, CSNK1G1, NBPF5P, RP11-690I21.3, INCA1, CSPG4P10, FAM236A, LINC00674, ZNF550, BMS1, PCBP2P1, MRPS31P5, PAIP2, RP11-15H20.8, CH17-478G19.2,
CT62, RP11-50E11.2, IFT70B, PARG, PFN1P8, PDXDC1, RP1-37E16.12, SSUH2, RP11-73B2.6, ZNF512, TRGV2, PRIM2, RP11-43F13.1, DNAAF4, PKD1L3, POLR1HASP, NKAPP1, LRRC37BP1, FER1L5, RP3-461F17.3, TEX21P, GFOD3P, OR7E126P, CCDC192, SPDYE18,
EIF4ENIF1, TUBA3E, RBBP4P2, RP11-23J9.7, RP11-508N22.9, PGAM2, AC007228.8, RP11-295P9.13, KIZ, CAPN3, TMEM265, THTPA, RP11-108M9.5, RP11-104G3.2, GOLGA8M, RP11-55J15.2, SYNJ2BP-COX16, AC010980.2, LINC00680, ANOS2P, MRPL46, FADD, SLC71A3P, MATN1, AC130709.1,
RP11-322N21.2, LRRC77P, GAPDHS, CH17-270A2.2, PDPK2P, PLA2G15, RP1-283E3.4, RP11-643G16.4, PDPR, ZNF629, ZNF718, RP13-726E6.2, RP11-458D21.5, PDXDC2P, SUGT1P3, KCNJ13, GPR162, RP11-346J10.2, FAM90A2P, RP11-192I24.1, RP11-611O2.3, LIAT1, BRD3OS, PFN1P6, RP11-113C12.4,
ZFTA, ZC3H10, AC092651.1, ADAM6, ATG101, KIF27, TMEM202, OR2C3, RPL23AP34, RP11-113D6.10, AL450992.6, AC006116.20, SAPCD1, R3HDM2, ERVMER34-1, RP11-495P10.10, CHMP4A, AC000095.12, RP11-69A21.2, SEPTIN14P19, FAM187A, ADAM20P1, NKX6-2, TSTD3P, NBDY,
TMEM191A, JRK, OBI1, ST3GAL1P1, FGF11, RP11-403I13.9, AP002884.2, PRM2, RP11-236F9.2, RP4-533D7.3, ZBTB45, RP11-106M3.2, ACYP2, PDPK1, RP11-1223D19.2, C6orf47, NEURL4, ZBED1, SEC22B, RP11-69H7.2, PCBP2, SULT1A2, RP11-307F22.2, RP11-77K12.5, AC023908.1
